Organism: Homo sapiens
Source: Harmonizome dataset GWAS Catalog SNP-Phenotype Associations
Set type: phenotype
Association: gene-phenotype associations by manual GWAS curation
Measurement: genetic association by data aggregation from genome-wide association and other genetic association studies

Genes (1):
C4BPB

Gene set: C4b binding protein levels
A C4BP measurement is the quantification of C4BP, it controls the classical pathway of complement activation. It binds as a cofactor to C3b/C4b inactivator (C3bINA), which then hydrolyzes the complement fragment C4b. It also accelerates the degradation of the C4bC2a complex (C3 convertase) by dissociating the complement fragment C2a. Alpha chain binds C4b. It interacts also with anticoagulant protein S and with serum amyloid P component. (Uniprot defintion) (Experimental Factor Ontology, EFO_0004572)
Link: https://www.ebi.ac.uk/gwas/search?query=C4b binding protein levels
